GO term: ciliary basal body
Species: Xenopus laevis
Database: Gene Ontology annotations
Description: A membrane-tethered, short cylindrical array of microtubules and associated proteins found at the base of a eukaryotic cilium (also called flagellum) that is similar in structure to a centriole and derives from it. The cilium basal body is the site of assembly and remodeling of the cilium and serves as a nucleation site for axoneme growth. As well as anchoring the cilium, it is thought to provide a selective gateway regulating the entry of ciliary proteins and vesicles by intraflagellar transport.
Identifier: GO:0036064
Synonyms: cilial basal body; cilium basal body; kinetosome; microtubule basal body
Parent terms: is a microtubule organizing center; part of cilium
Aspect: cellular component
Evidence codes: EXP inferred from experiment; IDA direct assay; IEA electronic annotation; IMP mutant phenotype; ISS sequence or structural similarity

Genes annotated directly (9):
- armc9.L (armadillo repeat containing 9 L homeolog): located in, IEA; ISS
- bbof1.L (basal body orientation factor 1 L homeolog): located in, IDA PMID:23900544
- camsap3.L (calmodulin regulated spectrin associated protein family member 3 L homeolog): is active in, IDA PMID:32482850; IDA (part of 9+2 motile cilium; part of epidermis) PMID:32482850 | located in, EXP PMID:32482850; EXP (part of multiciliated epidermal cell) PMID:32482850
- cep20.L (centrosomal protein 20 L homeolog): located in, ISS; IEA
- cep43.L (centrosomal protein 43 L homeolog): located in, IDA (part of motile cilium; part of multiciliated epidermal cell) PMID:33504787
- gas2l2.L (growth arrest specific 2 like 2 L homeolog): colocalizes with, IMP PMID:30665704
- gas2l2.S (growth arrest specific 2 like 2 S homeolog): colocalizes with, IMP PMID:30665704
- hyls1.S (centriolar and ciliogenesis associated S homeolog): located in, IDA PMID:19656802
- mapk15.L (mitogen-activated protein kinase 15 L homeolog): located in, IDA PMID:25823377

Genes annotated directly: located in, IEA (10):
bbs7.L, cfap410.S, dzip1l.S, ift88.S, mkks.L, rp2.L, rp2.S, rttn.S, wdr11.L, wdr35.S

Genes annotated directly: located in, ISS (13):
tbc1d31.L, daw1.S, cep41.L, b9d1.L, cep41.S, cfap126.L, nme3.L, nme3.S, b9d2.L, ptk2.L, csnk1a1.L, odf2l.L, cfap20.S
